PMC8700011-pone.0261730.s003.xlsx-Fig 7 Delta Ct-NEUROD1 NEUROD1
Homo sapiens, Enrichr library Rummagene transcription factors

Study: PMC8700011
Set type: gene sets mined from supplementary tables of open-access papers
Resource: https://rummagene.com/

Genes (11):
- NR0B1 (nuclear receptor subfamily 0 group B member 1)
- NR4A2 (nuclear receptor subfamily 4 group A member 2)
- LMX1A (LIM homeobox transcription factor 1 alpha)
- SLC6A3 (solute carrier family 6 member 3)
- RSPO2 (R-spondin 2)
- ALDH1A1 (aldehyde dehydrogenase 1 family member A1)
- SLC18A2 (solute carrier family 18 member A2)
- TH (tyrosine hydroxylase)
- KCNJ6 (potassium inwardly rectifying channel subfamily J member 6)
- TUBB3 (tubulin beta 3 class III)
- NR0B2 (nuclear receptor subfamily 0 group B member 2)
